Gene list: TG(18:4(6Z,9Z,12Z,15Z)/20:5(5Z,8Z,11Z,14Z,17Z)/20:5(5Z,8Z,11Z,14Z,17Z))
Species: Homo sapiens
Database: Harmonizome dataset HMDB Metabolites of Enzymes
Link: http://www.hmdb.ca/metabolites/HMDB55515
Set type: metabolite
Association: protein-metabolite associations by manual literature curation
Measurement: association by literature curation

Genes (34):
- APOB (apolipoprotein B)
- LPL (lipoprotein lipase)
- APOA1 (apolipoprotein A1)
- LIPG (lipase G, endothelial type)
- CETP (cholesteryl ester transfer protein)
- LIPF (lipase F, gastric type)
- PNPLA4 (patatin like domain 4, phospholipase and triacylglycerol lipase)
- LIPA (lipase A, lysosomal acid type)
- PNLIPRP2 (pancreatic lipase related protein 2 (gene/pseudogene))
- APOC3 (apolipoprotein C3)
- APOA4 (apolipoprotein A4)
- PNLIPRP1 (pancreatic lipase related protein 1)
- CEL (carboxyl ester lipase)
- APOA5 (apolipoprotein A5)
- CPT1A (carnitine palmitoyltransferase 1A)
- PNPLA3 (patatin like domain 3, 1-acylglycerol-3-phosphate O-acyltransferase)
- PLB1 (phospholipase B1)
- CD36 (CD36 molecule (CD36 blood group))
- PNLIP (pancreatic lipase)
- SLC27A1 (solute carrier family 27 member 1)
- CPT1B (carnitine palmitoyltransferase 1B)
- DGAT1 (diacylglycerol O-acyltransferase 1)
- MOGAT3 (monoacylglycerol O-acyltransferase 3)
- MOGAT1 (monoacylglycerol O-acyltransferase 1)
- APOE (apolipoprotein E)
- LIPE (lipase E, hormone sensitive type)
- CES1 (carboxylesterase 1)
- CPT2 (carnitine palmitoyltransferase 2)
- MTTP (microsomal triglyceride transfer protein)
- MOGAT2 (monoacylglycerol O-acyltransferase 2)
- DGAT2 (diacylglycerol O-acyltransferase 2)
- P4HB (prolyl 4-hydroxylase subunit beta)
- MGLL (monoglyceride lipase)
- LIPC (lipase C, hepatic type)
